Transcription factor: Setdb1 (SET domain, bifurcated 1) (part 3 of 3)
Species: Mus musculus
Database: TFLink, small- and large-scale evidence

Targets, continued:
Arid1a, Pten, Macrod2, Sp1, Tatdn1, Fut10, Syne3, Mapk3, Hsp90b1, Nbas, Nedd4, Satb2, Alkbh3, Frmd6, Rnft2, Snrpa, Ninj2, Slc6a6, Sco1, Trdv1, Rab1a, Supv3l1, Mdc1, Ppp1r12b, Alg3,
Dynlt1, Frg2f1, Ehmt2, Tmem267, Rora, Asrgl1, Gfm1, Eno2, Med18, Trav6n-6, Akt2, Tex48, Pigo, Ranbp17, Zfp106, Ezh2, Fchsd2, Ttc21b, Dennd1b, C1ql1, Dclre1c, Cxcr4, Mcur1, Cdc123, Hccs,
Neurl2, Tmed3, Rbm15, Tmem25, Ptgdr2, Rpl36a, Rapgef1, Utp4, Ssbp2, Hoxa6, Arap1, Psmd7, Mapk8, Hint3, Zfp868, Snx12, Ints12, Slit2, Pnrc2, Ralgapa1, Phldb3, Ero1a, Smyd2, Trappc1, Klhl35,
Inpp5d, Rbpjl, Shld2, Msantd2, Zfp276, Rabgap1l, Ccser2, Ehd2, Ubr2, Pcdha4b, Got2, Ddx46, Zbtb24, Crhr1, Cenps, Zc3h7a, Gemin5, Zer1, Sim2, Aktip, Arhgap20, Cript, Pprc1, Trpm7, Zfp688,
Ttc17, Palm, Fyco1, Pdlim4, H2ac13, Dlx4, Arhgap25, Lonrf3, Trav1, Efcab8, Atl1, Zfp239, Rnf123, Capn1, Cox16, Ccar2, Tuba1b, Nudt16, Stap2, Rpf2, Nudt6, Pgls, Polg, Rps6kc1, Snapc3,
Chd7, Strn4, Grb2, Eps15, Tm9sf1, Sepsecs, Reep3, Ndufa6, Snrpn, Zc3h11a, Ro60, Zkscan1, Tead3, Lrpprc, Ddx41, B230307C23Rik, Rnf111, Ttl, Arhgef3, Dmrta2, Wdr53, Casp9, Sirt4, Incenp, Actn3,
Mkx, Mapre3, Asb16, Ripor2, Zscan25, Fhit, Ctns, Cwh43, Wrnip1, Ttll3, Tmem120a, Gorab, Ywhaq, Nfyb, Vps54, Rhbdd3, Plekhj1, Abtb1, Ccny, Hddc3, Irak3, Foxl2, Paqr8, Arl4d, Tagln2,
Irf2bp1, Atp6v1a, Efs, Lta4h, Rab11fip1, Actl6a, Serf2, Rere, Idh3g, Nup37, Gemin7, Ssr1, Gltd3, Tha1, Fuca2, Lyset, Pcmtd1, Prxl2c, Kcnk13, Ciapin1, Jarid2, Septin10, Tbx2, Hjurp, Nelfb,
Nthl1, Tenm3, Elk4, Strap, Pias2, Nav1, Fam120a, Hmgb1, Foxp1, Hsbp1, Usp33, Trp53i11, Rrp7a, Bad, Bbs10, Nbeal2, Ttll1, Cenpu, Kdm4d, Cdk13, Snrnp200, Dhx37, Atad2, Edem3, Pdk4,
Ranbp2, Yju2, Skic2, Eef2kmt, Fam43a, Uba6, Tstd2, Prkcz, Ubqln1, Parpbp, Fbxo38, Pheta2, 1700069L16Rik, Ythdf2, Pbld1, Gm49486, Spart, Plin3, Vps13a, M1ap, Atg16l1, Tbc1d12, Lingo1, Hnrnph1, Tmco4,
Epsti1, Rbm6, Fbxo33, Rpl27, Lsm8, Stat5a, Il3ra, Rpl13a, Tdrd5, Rps11, Bax, Abca6, Pbk, Tysnd1, Rbl1, Iglv3, Npvf, Cilp2, Mospd1, Tdrkh, Eno4, Eepd1, Ash2l, Fbxo9, Eif2ak1,
Muc1, Loxl4, Dffa, Npcd, Tmem184c, Tusc1, Adgrl1, Tbc1d10b, Slc29a1, Gtf3c3, Cd8b1, Dmtf1, Rab21, Nuggc, Tapt1, Specc1l, Top1, Arhgap26, Btbd2, Thumpd1, Hipk1, Arid4a, Kdm5a, Parvg, Dpep3,
Dhcr7, Luzp1, Tmem183a, Mcoln2, Rgs18, Chtop, Taf12, Yipf6, Hif1a, Znhit6, Irag2, Large1, Nle1, E2f5, Trim37, Arhgef39, Crat, Mrps18a, Gnl1, Taf5l, Mxi1, Snd1, 4930519G04Rik, Lrrfip1, Ambra1,
Arl15, Creld1, Itga4, Wipf1, Stk10, Sdha, Pax9, Slc25a13, Rhd, Akt3, Adcy10, Ctdspl2, Dnaja2, Tcf25, Slc6a19, Zfp442, Rabggta, Golph3l, Letm2, Zfp989, Ptpa, Kansl1, Mpnd, Mzt1, Gde1,
Icam2, Klhdc10, Syt2, Rin2, Rps3, B930094E09Rik, Tox, Phactr4, Rnf212, Galnt7, Pola2, Selplg, Iqsec1, Batf, Zfp994, H2ac20, Gm3625, Ahctf1, Fbln2, Coa3, Bivm, Ophn1, Dgcr6, Hsd17b12, Rab30,
Cox5b, Sh3bgrl2, Rprm, Fkbp1a, Smarcc2, Cfap97d1, Hacl2, Ppp1cb, Rbm5, Cluh, Slpi, Rgs8, Alcam, Haus5, Plaa, Hdhd2, Cnot6l, Gm10718, Trpm2, Rgl2, Ddost, Meiosin, Kirrel1, Pdcd7, Zfp143,
Nipa2, Arl6ip1, Elovl1, Rexo2, Acap3, G2e3, Gpatch4, Fzd3, Eya2, Dip2b, Scaf4, Sbds, Rab3a, Ddx23, Cdca5, Foxj2, Gpx4, Nploc4, Icam1, Gart, Gemin2, Crnkl1, Aebp2, Srpra, Ifi35,
Hoxb5, Daxx, Nmt2, Parp12, Nat8f5, Nrp1, Zfp597, Cbfa2t3, Trp53rka, Wnk1, Pomgnt1, Stt3b, Sqstm1, Taf9, Cyren, Cbll1, Map2k7, Orai1, Zc3h14, Rnf185, Wac, Rnf207, Vta1, Bank1, Cast,
Stxbp4, Clic1, Kcnip2, Ctss, Uhrf2, Nod2, Rab2b, Chd2, Or10aa1, Inpp5f, Dnajc25, Tmem203, Slc16a5, Prcc, Dimt1, Limk1, Tars2, Gm27021, Eif2d, Ak6, Nt5c, Bloc1s2, Arhgef10l, Sharpin, Gabpa,
Tdrd3, Paqr5, Trip10, Vdac2, Mad2l2, Cog3, Prss57, Me2, Gdap2, Idh3b, Patj, Gdpgp1, Gm14393, Hbq1a, Psmd4, Anks6, Mapk1ip1l, Cenpf, Uck2, Pabpc6, Mapk8ip3, Fam107a, Col1a1, Stk11ip, Cyp39a1,
Csf2rb, Med31, Zfp629, Cyb5d2, Thap7, Abl2, Ywhah, Rnaseh2b, Mrpl44, Snx32, Slc26a9, Plagl1, Flywch1, Gsk3b, Fam135a, Dhx38, Ube2f, Tspan9, Ntmt1, Ppm1b, Eif3i, Gnal, Pold1, Nfia, Tanc1,
Sox12, Mtmr11, Nufip2, Srgap1, Sipa1l3, Qtman, Arnt, Eif4ebp2, Atg10, Slc25a25, Dynlt4, Rab29, Ddx42, Dusp28, Rgs7, Nxn, Senp2, Dennd4b, Zbtb34, Cdhr18, Garnl3, Siglecg, Taf10, Cd5, Rwdd1,
Atp6v1e1, Llgl1, Ubc, Srrm3, Zbtb40, Ing3, Dtwd1, Zkscan8, 1700064H15Rik, Cdadc1, Rnf43, Pold4, Lcmt2, Cep126, Rab5if, Ppic, Pdf, Mtmr2, Tpt1, Osbpl7, Urb2, Klhl25, Gmeb2, Nucks1, Gpc1,
Cd2bp2, Sf3b2, Grm8, Itpripl2, Rnf19a, Wdfy1, Golga7, Ankrd2, Gm5134, Nxt2, Rcor2, Nkapd1, Ugt1a1, Casp2, Klf3, H2bc21, Tep1, Fam110a, Ctu1, Mkks, Tsga10, Kiaa1522, Rgs14, St3gal4, Kdm7a,
Pgm2l1, Bmi1, Pik3ca, Ccdc83, Ezr, Jmy, Coa6, Prlr, Capn15, Kcnj10, Ntn1, Thsd4, Adam33, Casp4, Zc3hav1, Serhl, Rps28, Yars1, Emc7, Vgll4, Syt11, Nubp1, Ube3a, Or51k2, Dusp6,
Tent4b, Ccsap, Sap25, Tmem229b, Hmg20b, Fam174b, Cpt1a, Arid4b, Rnf4, Gabbr1, Cdc6, Pate2, Ggt7, Adrb2, Vps26c, Pigb, Myh10, Pp2d1, Acaa2, Ets2, AW554918, Pim3, Ufm1, Zfp523, Hspa13,
Madcam1, Ppdpf, Hspa4l, Glod4, Cebpa, Retsat, Nrxn2, Nbeal1, BC034090, Eif5, Txnl4b, Rbbp5, Nf2, Pon3, Unc13a, Gpc2, Ube2e1, Lmnb1, Rad9b, Rack1, Tmem87a, Gpr85, Mapre2, Chfr, Zbtb43,
Rmdn1, Cnih4, Nckap1l, Cd55, Snf8, Lcmt1, Neurl4, Cnot6, Larp4, Zfp663, Gsto1, Alkbh1, Msto1, Slc39a13, Lrrc40, R3hdm2, Aars1, Gse1, Jmjd4, Gbf1, Fastkd2, Lcorl, Srp14, Ubxn7, Grk4,
Mfap3, Ppm1h, Ccne2, Pank2, Hip1, Rfc5, Fam76a, Cct8, Atp5f1d, Tm6sf2, Cd300c, Cog6, Rftn2, Zdhhc18, Mbip, Barhl2, Mtss2, Smn1, Madd, Myo1g, Ighv2-6-8, Ttc34, Nmral1, Slc9a3, Mrps18b,
Rnf26, Mettl26, Gfra1, Rabl2, Dut, Pole4, Mbtps2, Trim80, Eif2a, Thap1, Gpsm1, Eef1akmt3, E2f4, Spg7, Swt1, Lamtor2, Irs2, Lmf1, Aldh8a1, Psmg2, Nmi, Ppm1k, Tnfsf8, Eng, Dlat,
Sfta2, Shoc2, Vps4b, D430041D05Rik, Emp3, Map4k1, Bnip2, Ppox, S100a3, Echs1, Zfp26, Tmbim1, Ccdc90b, Npl, Zscan22, Elmod3, Ubqln4, Stk38, E2f7, Suco, Pkn2, Atr, Acbd6, Zdhhc24, Nucb1,
Bend6, Jak3, Orc2, Sec61a1, Ccpg1, Ttc28, Dapk3, Smap2, Ogt, Ercc6, Filip1, Slc25a14, Cpe, Hoxa7, Grcc10, Iqgap1, Tmem178b, Morn2, 6430548M08Rik, Aloxe3, Ube2d3, Flot1, Apbb2, Tpk1, Armc9,
Asz1, Rsrp1, Timm10b, Ranbp9, Lrrc24, Iars2, Malt1, Ssx2ip, Angel1, Kif3a, Ebf2, Slamf7, 1810024B03Rik, Rpl22, Nudt8, Zfp995, Prss41, Rnf139, Bloc1s5, Dpy19l4, Rabepk, Errfi1, Zdhhc7, Pcnx3, Denr,
Terf1, Snx29, Pigq, Arid1b, Fam187b, Sntb1, Fkbp5, Snurf, Eif4e2, Prr14, Rheb, Sycp2, Lpcat4, Tmem270, Serpina3f, Ighv1-85, Grk5, Ppm1d, Lrrc8a, Sub1, Ndufaf5, Cdh26, Chmp6, Rps6ka4, Aldh3a2,
Cenpx, Ttk, Slc26a6, Fbxo40, Sf1, Ino80c, B3gnt3, Cdc14b, Bin2, Ppan, Greb1, Afg2a, Dnah17, Tmf1, Dtymk, Pdzd2, Clock, Fbxo21, Grid2ip, Lrfn1, Odad3, Mogat1, Abhd17c, Atp13a1, Scgb1c1,
Ptges3l, Tmsb4x, Flii, Pds5a, Tfam, Trmt2a, Otop2, Pan3, Myo19, Gm20662, Tmem44, Pigl, Rdh10, Krit1, Slc35a5, Atic, Slc25a32, Aimp1, Hpd, Ccnf, Scn8a, Sema7a, Pakap, Gnb2, Polr3e,
Hoxa4, Sdc3, Oasl1, Ubash3b, Fbxo8, Smad5, Katnbl1, Tpm4, Eogt, Tmem132b, Med11, Yeats4, Nt5c3, Igsf9, Dusp2, Hnrnpl, Mgat4b, Preb, Scnn1g, Il3, Prkcd, Ints2, Ccp110, Cpsf6, Cbl,
Wdr46, Calr3, Endov, Arhgef15, Mrpl52, Atf6b, Mgat4a, Nckap1, Scand1, Crlf1, Crebrf, Snhg16, Phtf2, Kcnk12, Edem1, Drap1, Erln, Arrb1, Lrr1, Rab13, Afmid, Klf9, Pigg, Rnasek, Rexo1,
Upf2, Zfp1, Chchd2l2, Ahsa1, Pi4kb, Wnt1, Nr2e1, Gm37988, C730034F03Rik, Scn4b, Btaf1, Zfp503, Tespa1, Mfn2, Jak2, 9430015G10Rik, Prim2, Pcolce, Ggact, Ephb6, Gpr108, Kbtbd3, Esf1, Mrpl33, Fancc,
Gatad2b, Espn, Chchd1, Arhgef17, Sar1a, Cwf19l2, Poc5, Tsc22d1, Selenow, H2bc14, Apba1, Zfyve16, Zfand4, Slc43a1, Zfp799, Usp53, Atp1a1, Taf8, Vps13d, Sacm1l, Dnajc13, Tdrd1, Evl, Skor1, Tsen15,
Ift20, Scn5a, Amer3, Tcirg1, Ccdc59, Uqcr10, Mier3, Fbxl13, Nrf1, Sh2d2a, Naa38, Pax3, Ikbkb, Pik3ap1, Ms4a6b, Hmgn2, Entpd6, Gng12, Mad2l1, Coq6, Pcdhga12, Mapk10, Ugcg, Mnat1, Zfp709,
Zfp748, Zfp90, Plod2, Clcn7, Slc6a9, Aspa, Nr4a2, Rnf144b, Mettl4, Pafah2, Mis18bp1, Ciart, Mpdu1, Inhbc, Eif3b, Gm10521, Fbxo36, Kat14, Gulp1, Crtc1, Cbx4, Gtf2h1, Tmem129, Adrm1, Atf7,
Stard3nl, Mmaa, Idua, Gnl3l, Gadd45g, Ghitm, Ptger4, Zmpste24, Ppa2, Mgme1, Mrpl9, Rhox13, Msl2, Creb3l2, Gins3, Ncbp3, Zc3h12d, Cnn3, Mtco2, Sema4a, Gstcd, Maskbp3, Esyt2, Zgpat, Fcgr3,
Ighmbp2, Lrguk, Cyb561d1, Lsm1, Dennd10, Ighv1-67, Casp3, Slc71a2, Ddx18, Phf8, Zfp521, Cdc73, Gramd1a, Herpud2, Zfp369, Vax2, Gm43302, Stox1, Dpm1, Cacybp, Ivns1abp, Tmem102, Dda1, Ak3, Atxn1l,
Plxna1, Rpl5, Scn9a, Zmym6, Dgkg, Sez6, Fnip2, Taok3, Gsk3a, Pou2f1, Trappc2b, Rnf130, Ccdc28b, Ddx20, Msl3l2, Mycl, Cdk10, Cdc34, Zfp758, Ap3b2, Nrn1, Fas, Scrg1, Zfp998, Rad54l,
Setd6, Hsf2, Polr2k, Ginm1, Ssrp1, Klhdc8b, Ube3b, Abca3, Xrcc5, Pradc1, Dennd1a, Mief2, Phf12, Cmpk2, Ldha, Tub, Pofut1, Sf3a2, Lars1, D5Ertd579e, Cct2, Myrf, Stn1, Afdn, Tgtp1,
Lpcat3, Gtf2h4, Abhd6, Smyd1, Tubb5, Rnf24, Gtf2a1l, Golga1, Tbc1d8b, Spty2d1, Dr1, Ift140, Rrp1, Fzd1, Zc3h12c, Pomt1, Pmpca, Pcmt1, Tcea1, 4930558K02Rik, Padi3, Cutc, Elmo1, Hnrnpa3, Ncoa4,
Trim30b, Ngdn, Klrg2, Lrrc45, Gm20390, Nme6, Tnfrsf12a, Cog8, Il15, Adk, Gna11, Chmp5, Tdrd12, Naxe, Gm12258, Dtx2, Herc4, Dcp1b, Ogfod2, P2rx5, Cul4a, Cog1, Ldlr, Ppp4r2, Mrpl28,
Col7a1, Glrp1, Jpt1, Jade1, Nkrf, Hsd17b11, Prrx2, Katnb1, Snorc, Ints9, Pigx, Prkag2, Sc5d, Marcksl1, Ak2, Nvl, Spata13, Caprin2, Ttc13, Hmx2, Rnf38, Pphln1, Hspa5, Fbxl5, Slc11a1,
Kpnb1, Sncb, 4933415A04Rik, Chd1l, Uevld, Ccdc51, Lysmd1, Cenpl, Lamtor1, Ccdc88a, Dpp8, Supt16, Ano8, Timm13, Dock9, Rbm8a, Rpl38, Esyt3, Med6, Tssc4, Ccnj, Nudt19, Tmem163, Pcna, Nyap1,
Speer4d, Ppp2r5e, Dot1l, Or2z8, Slc35b1, Tbck, Eftud2, Rbm38, Edar, Parp3, Kmt2d, Zgrf1, Ctsc, Cd37, Haspin, Atg7, Cox8a, Trex1, Ube2e3, Dnajc15, Ctbp2, Ank, Wdr19, Oxsr1, Tia1,
Adarb1, Ttc39d, Lhcgr, Klhl32, Snrpd1, Tm2d1, Fam91a1, Psmg3, Casc3, Top1mt, Wrap53, Ccl7, Stambpl1, Isl2, Chchd5, Prune2, Scaf8, H13, Abca14, Arrdc3, Rufy4, Zfp738, Stam2, Polr2i, Kif20a,
Cdkn1b, Get4, Prkar1b, Klhl14, Cep120, Rnf150, Slc38a1, Fam53b, Zfpm1, Kifap3, Zfp280c, Ramac, Lzic, Ints4, Cyp4f13, Mtnd1, Mphosph8, Mdm2, Spopl, Ndufs6, Sall4, Teddm1a, Rassf1, Pon2, Hus1b,
Mapk9, Ube2z, Trim45, Slc25a23, Nudt5, Sorl1, Tmem167, Mtx2, Exoc5, Slc35e1, Mthfd1l, Polr1f, Prkaca, Usp18, Commd7, Sdc1, Tmem242, Spsb3, Add1, Adam17, Flt3l, Mrpl39, Best1, Ptpn21, Ppp1r35,
Ighv2-7, Diaph2, Ccdc184, Arl13b, Septin2, Maml2, Naf1, Pfdn6, Ankrd46, Gpbp1, Aup1, Tdrd9, Vdac3, Ublcp1, Ptpn12, Nelfa, Riox2, Cracr2b, Dusp13, Tmem161b, Cdkl5, Aar2, Abhd13, Fam178b, Cttn,
Snx9, Maea, Api5, Atad2b, Tfg, Ltn1, Eif4b, Slc22a12, Snrpb, Lyrm7, Cbfa2t2, Aamp, Kirrel3, Spata2, Qng1, Meis3, Ints3, Elovl5, Lrfn2, Kri1, Foxp2, Pnpla1, Lmbr1l, Homer1, Slc33a1,
Cggbp1, C2cd5, Rsl24d1, Ebag9, Ube2d1, Nelfe, Armc10, Ndufs8, Ppp1r15a, Pabpc1l, Limk2, Trmt44, Rnft1, Tollip, Adprs, Lins1, Atl3, Lgalsl, H2bc9, Sec61b, Slc39a8, Rrp8, Rgcc, Rfx7, Nenf,
Dnai1, Scd1, Trpv2, Mapkapk2, Naca, Smndc1, Hsf5, Fis1, Drosha, Ddx19a, Cavin3, Lrrc8d, Dhx34, Ifnar1, Mcoln1, Tgtp2, Enox2, Mrpl24, Msantd1, Trmt10c, Psmb7, Scarb1, Gnb1l, Lsr, Kras,
Lars2, Ruvbl1, Rnf166, Ptrhd1, Gm20503, Zfp408, Hps3, Tex19.1, Slfn3, Polr3h, Marchf7, Fam98b, Atp6ap2, Btrc, Cfap299, Dnhd1, P2rx7, Phactr1, Usp10, Cc2d1b, Pla2g5, Snrnp27, Glipr2, Deaf1, Rtf2,
Chid1, Kdm4c, Nus1, Mrps16, Ak9, Coq3, Lhx9, Mras, Crcp, Slc68a1, Tmc8, Abca17, Fbrsl1, Tmem97, Iscu, Alkbh6, Nip7, Tbc1d7, Ska1, Dctn4, Rhbdd2, Cenpo, Tcf12, Arhgap18, Gm7008,
Rabggtb, Pigk, Slc10a1, Erlin2, Aatk, Herpud1, Bicd1, Rhoh, Inca1, Ube2j1, D630045J12Rik, Tle5, Dmrt2, Lama1, Polr3a, Fahd1, Ndor1, Myo1f, Susd6, Ppp1r8, Pde11a, Ms4a4c, Smc3, Cmc1, Tradd,
Ociad1, Zfand6, N4bp2l2, Tmem41b, Rpl7, Cgas, Irf1, Znhit2, Pgbd5, C2cd2, F5, Ak4, Mtcl2, Tbcel, Pip5k1c, Rad17, Lsm3, Echdc1, Mrpl37, Vps18, Krt9, Ctcfl, Irak1bp1, Mrpl27, Mbnl2,
Acbd4, Aaas, Mef2c, Rcan2, Rnf115, Acot13, Cuedc1, Kalrn, Tfip11, Ncbp2as2, Alms1, Prickle3, Brd4, Xkr8, Krabd3, Prss38, Adgra2, Ift122, Ece2, Uqcrh, Celf1, Cracd, Slamf6, Siral2, Foxj3,
Zfp872, Topbp1, Mfng, Slc25a20, Foxn2, Tomm20, Arhgap1, Sdhaf2, Spaca1, Bspry, Actb, Nhlrc3, Zmiz1, Miga1, Mdh1, Tbc1d14, Tmem170, Ube2ql1, Eif3e, Srrm2, Fbxl16, Gm28047, Itgb1bp1, Prkag3, Sec63,
Prkab2, Tasor, Zfp146, Xtbd1, Cyp2r1, Efcab5, Ryr2, Bcl2l2, Zfp451, Scyl2, Zdhhc3, Mrps34, Paf1, Zfas1, Wdr4, Gar1, Ubn1, Fabp12, Msh4, Slc7a6, Skil, Lrrc38, Msmb, Naa11, Kctd3,
Armc6, Dhx30, Hint2, Pogz, Tas1r1, Per2, Arel1, Taar5, Fbxl14, Map3k8, Rnf20, Setx, Inpp5k, Prrc1, Kdm3a, Ppat, Lancl2, Psme2, Igkv3-9, Socs2, Traf4, Akap7, Pla2g7, Setd1a, Zfp846,
Kif11, Sec11a, Srsf6, Dpcd, Epn2, Dus3l, Cirbp, Slc22a15, Rtca, Pnp, H4c1, Snu13, Blnk, Nedd9, Capza1, Polr3gl, Ncapd2, Tyw3, Farsb, Hdac7, Aldh16a1, Pglyrp2, Dmrtc2, Kcnb1, Ssmem1,
Snrpa1, Tmem234, Ap3d1, Smim14, Zp3, Rpl35, Zfp644, Zbtb8b, Rbm14, Ddx50, Rnf227, Gpr153, Smim13, Sf3a3, Tor3a, Nop10, Spata17, Arl4a, Mob1a, Inpp1, Mageb3, Gtf3c2, Arhgap4, Rgs2, Ighv6-6,
Ca6, Was, Top3b, Qser1, Ccdc137, Thtpa, Sfmbt1, Msx1, Eif3c, Ptpn1, Cisd2, Prdx6, Dna2, Ndufc2, Cox11, Npr1, Vps11, Ep400, Ccdc102a, Rpl10l, Gimap9, Zwint, Eif1, Fads2, Alg5,
Pnkp, Ormdl1, Yy2, Cep44, Matk, Adgrb1, Otulin, Fam120b, Nans, Irx2, Cdk11b, Bag5, Pierce2, Nprl3, Rpgrip1l, Pclaf, Helq, Ggt6, Mtmr6, Mettl23, Orc4, Saraf, Gm37388, Mllt1, Smarcc1,
Ap5m1, Smad7, Pax6, Umps, Cracr2a, Por, Psen1, Arih2, Asxl2, Sec62, Synrg, Irag1, Gstm1, Kat8, H2ac21, Fbxw2, Mplkip, Dpm3, Fam13a, Crtc3, Smchd1, Ehd1, Stxbp1, Nfkbib, Ifrd1,
Gpalpp1, Dnajc24, Ppp1r7, Slc2a8, Pemt, Fzr1, Ppp1ca, Trim65, Stim1, Mrpl48, Nanos1, Ngly1, Lrrc46, Prkab1, Adgrd1, Sat1, Eef1a1, Tmem223, Prpf31, Rrbp1, Bambi, Zfp507, Nsun3, Fto, Rnf41,
Asph, Ascc3, Pfkfb3, Ccdc163, Rps14, Bud13, Crybb2, Adamts1, Dguok, Dlgap4, Aldh3b3, Mtx3, Akap13, Zcchc7, Tusc3, Ppp2r1a, Plk1, Gripap1, Skida1, Cacna1d, Rpl6, Tmem248, Mlycd, Ing1, Kif1c,
Vps51, Mpzl1, Il2rb, Zfp426, Sarm1, Hipk3, Tasp1, Ppp1r16b, Ipo4, Kdelr2, Fahd2a, Panx1, Trim2, Tnni2, Ccdc150, Cramp1, Elovl2, Heca, Erc1, Crocc, Dcps, Cyp4v3, Atp6v0d1, Klf16, Zbtb5,
Ubac2, Srrd, Palb2, Zmynd12, Pabpc4, Gpr176, Tram1, Uqcc4, Tcta, Ahcyl1, Acp3, Txndc16, Vangl2, Tmem18, Kdm4a, Cep152, Metap1, Junb, Plpp2, Dennd1c, Zfp120, Fbxw10, Snapin, Lasp1, Lancl1,
Fiz1, Ank1, Ext1, Ly6k, Iqgap2, Glud1, Cgnl1, Iigp1c, Nifk, Dhdds, Ocel1, Ctdsp1, Gm10941, Nedd4l, Olfml2b, Crtc2, Prr3, Gfus, Pfkp, Crmp1, Peds1, Rpn2, Ndufb9, Zswim1, Tnfrsf13b,
Hoxd1, Smarcd1, Mindy3, Mafg, Acvr1b, Msl1, Zfp280d, Atp5mc3, Mknk2, Eif6, Fubp1, Hepacam2, Nudt1, Slc4a1ap, Fbxw4, Snrnp25, Acp6, Tmem240, Mthfsd, Ctsa, Xab2, F2r, Rps19bp1, Atat1, Trpc4,
Nfat5, Atp5me, Rpl8, Top6bl, Agpat2, Rimbp2, Kdm4b, Elovl6, Eno1, Crlf2, Eif2b1, Sgpl1, Srsf2, Lamp1, Pik3r4, Pitx2, Cnbd2, Nup153, Gcn1, Dux, Cacfd1, Man1a2, Rrm2b, Ncald, Psmc2,
Vps13b, Hsd11b1, Mansc4, Snrnp70, Ppp2r5a, Armc1, Trim28, Glyr1, Aatf, Ehbp1, Eml3, Washc1, Cybc1, Aicda, Hipk2, Blvrb, Tatdn3, Defb42, Dpysl2, Pus1, Ifit3b, Rhebl1, Mgat2, Wtap, Col8a1,
AA474408, Aqr, Avpi1, Ano4, Usp32, Pdzrn3, Zfp951, Maf, Gngt2, Rbmxl2, Ninl, Herc6, Hnrnpab, Cyp4f14, Mlana, Rangap1, Noc2l, Vps29, Recql, Mtrex, Syt5, Hivep2, Sdsl, Rassf2, Casz1,
Ndrg1, Zfp664, Cdkn1a, Rnf214, Phf20, Btg3, Plagl2, Tmem120b, Eid1, Ttc9c, Tuba1c, Ilkap, Gna14, Adam23, Gm5111, Sirt1, Fgf16, Ssbp1, Rac2, Cfap52, Grk1, Mfsd11, Garin5a, Arpc3, Fam168a,
Utp23, Spcs2, Ppp1r3c, Usp4, Cwc25, Cx3cl1, Pex7, Dynll2, H3c2, Atp5pf, Dnajc17, Entr1, Rsf1, Slc30a7, Prelid2, Pnpt1, Morf4l1, Tgfa, Ankrd6, Eva1b, Rtn4ip1, Pgghg, Slc35f5, Gtf2a1, Spc25,
Mrpl22, B3gnt7, Zfp128, Nek3, Steap3, Zfc3h1, Sned1, Rps6, Isy1, Plch2, Bysl, Ptafr, Zkscan5, Wnt5a, Commd3, Slc44a5, Adcy9, Cfap300, Nudc, Clec16a, AB124611, Wdr83os, Rnf31, Psme1, Zfp617,
Topaz1, Jtb, Neil1, Map10, Sardh, Bcl2l13, Stt3a, Kcnh4, Cit, Ttc4, Shc4, Foxn3, Cimip5, Spata31e2, Stc2, Utp14b, Josd2, Pus3, Cuedc2, Frs2, Ago2, Prom1, Jmjd6, Gtf3a, Ttc14,
Odf2, Erp44, Nopchap1, Mfn1, Kif23, Ppp3r1, Krtap24-1, Fst, Prkcq, Reps1, Jrk, Ist1, Zfp790, Dstyk, Ippk, Commd8, Maml3, Arhgef1, Pde8a, Dmwd, Slc25a51, Zfp938, Odad1, Ndufs1, Cops7b,
Tbcb, Arhgef2, Ppm1g, Xkr6, Cog2, Rnf170, C1qtnf1, Otub1, Psmg4, Hdac10, Ciao3, Pou2af1, Sh3gl1, Mtnd6, Gm28041, Agbl5, Slc9a1, Tpgs2, Mllt10, Hdgf, Tm9sf2, G3bp1, Nup188, Fbxl17, Hoxa3,
Smarcal1, Srsf1, Tpra1, Med27, Usp30, Klhl11, Mpc1, Mrpl45, Krt40, Zfp948, Sh2b1, Tnfrsf19, Enc1, Klhl7, Tfcp2, Anks1, Tubd1, Hsd17b2, Eef1akmt2, Slc25a46, Grina, Gm42957, Gm26566, Lrrc28, Zfp41,
Mrps35, Itsn2, Cfap100, Bola2, Clec4a3, Rasl11b, Mgat1, Bzw2, Ino80, Cntd1, Runx1t1, Agbl3, Herc2, Phkg2, Kif24, Stpg2, Pcif1, Rab7, Dusp10, Hmgxb4, Adamts20, Las1l, Gpatch2l, Pik3c3, Dalrd3,
Lonp2, Gga2, Tor2a, Sema3f, Slc15a3, Med21, Aldh9a1, Cdkn2c, Taok2, Inava, Ncbp2, Cyp27a1, Slc22a21, Tmem154, Kars1, Tada3, Msantd3, Klhl6, Chic2, Osbpl8, Tmem69, Srp19, Klhl42, Rmnd1, Cdiptos,
Tigd2, Actr2, Rcor3, Ankrd44, Zfp518a, Ica1, Or1ab2, Casp8, Wdtc1, Gm21738, Zbtb3, Qrich1, Arhgdib, Kcnab2, Slc6a12, Hexim2, Dnmt1, Ccdc107, Cdca7, Impa1, Pomp, Cdyl, Nkiras2, Qtgal, Tesk1,
Tmem11, Cep112, Shb, Timm23, Ust, Grm7, Rev3l, Sack1f, H2az1, Zfp692, Smad4, Lrrcc1, Cnppd1, Zfp606, Rpl36, Zbtb37, Macir, Slc11a2, E2f6, Rfesd, Adad1, Clk2, Cdip1, Tmem208, Cnpy1,
Hormad1, Psmc1, Slc43a2, Ankle2, Mogs, Rpl9, Actg2, Taok1, Slc25a4, Dgcr8, Mtmr3, Noc3l, Slc25a5, Fhod3, Tbp, Tyms, Ifit2, Zfp335, Rbfa, Bcl2l11, Pdlim5, Ikbkg, Fcgbp, Ppm1a, Hrh3,
Sash1, Nsfl1c, Tpst2, Dapp1, Bud31, Ptprf, Col25a1, Btg2, Hoxc8, Cyp21a1, Nme7, Elob, Prpf39, Slc25a27, Psph, Phax, Nabp2, H2-K1, Sgo1, Crlf3, Pogk, Tom1l2, Slc22a23, Mlst8, Mrpl54,
Sox4, Cpeb2, Pgp, Ipo7, Eif4g2, Trim15, Emc4, Nptx2, Zfp646, Trib3, Togaram1, Tsc22d4, Wif1, Lhfpl7, Trim35, Slain2, Rabac1, Zranb3, Smad1, Fbp2, Bcl3, Lnx2, Fkbp4, Gpr19, Rbms1,
Cth, Carinh, Zmym5, Abcg1, Anxa1, Tiprl, Sh3bp1, Skap1, Cacna1s, Il6st, Senp3, Pcp4, Nckap5, Tmem19, Aire, Rer1, Sec24a, Stk25, Rfc3, Mindy2, Rasgrf2, Szt2, Gm28053, Cfap298, Tepsin,
Lrg1, 1700010I14Rik, Fadd, Psmc3ip, Dmpk, Ubxn6, Mrpl2, Hhex, Gpatch2, Rims3, Fmnl3, Zmiz2, Pard6a, Zfp35, Tulp4, Gucy1b1, Fbxw9, Kansl3, Iqcb1, Ciz1, Rps15a, Ostm1, Chst13, Vstm4, Rapgef6,
Nudcd1, Sox15, Gtpbp3, Rab3gap2, Gm5447, Vrk3, Nmt1, Mitf, Igkv3-7, Rapsn, Pigf, Sfmbt2, Scyl3, Tmem123, Afg1l, Dcaf4, Fam78a, Hnrnph3, Igkv2-112, Trmt11, Gramd2a, Tbc1d32, Myc, Cacna1e, Trim46,
Cspg5, Cetn2, Gm16253, Pdrg1, Gtf2ird1, Sh3bgrl3, Yif1a, Nat10, Exosc2, Gatm, Clcn4, Ptpn11, Samd1, C2, Golga5, 4930447C04Rik, Tac4, Cenpk, Ercc6l, Pgs1, Coro1a, Zscan29, Gtf2f2, Prkd3, Pde3b,
Ano6, Nkx3-2, Hsd17b8, Resf1, Agpat5, Atp6v1b2, Foxj1, Tubb4b, Efcc1, Zfp746, Eri2, Ccdc62, Cwc27, Ugp2, Psma7, Cox15, Nol7, Kbtbd12, Meltf, Hirip3, Tsc22d2, Snapc1, Epm2aip1, Vma12, Pcid2,
Aim2, Brinp2, Tor1a, Camk1g, Msi2, Pcyox1, Cdc42se1, Pnoc, Ammecr1l, Surf6, Crebzf, Yipf3, Tsnax, Kmt2a, Tbc1d1, Cog7, Bbs1, Mad1l1, Diaph1, Il6ra, Dnah8, Drc8, Thoc6, Mfap3l, Gk5,
P4hb, Ern2, Snrpb2, Nfya, Ppp4r3a, Eaf2, Eapp, Psmd9, Polr2m, Ankrd13c, Kdm5b, Usp39, Hnrnpr, Ergic2, Relt, Nell2, Psmd6, Smap1, Zfp467, Primpol, Cdc23, Cep57l1, Kbtbd7, Serp1, Ca2,
N4bp1, Rad51ap1, Cbln1, Mdfic, Pnn, Pitpnm1, Hspbap1, Prelp, Gm9903, Ubxn4, Clk4, Tap2, Pla2g6, Mrps18c, Npepl1, Tex14, Sst, Trak2, Lcn6, Plekhm3, Txnl1, Lck, Tgfbr1, Alyref, Zfpl1,
Rgl1, Gmppa, Eif2b5, Crls1, Pdgfra, Pax2, Oxnad1, Rtn2, Blm, Pum2, Jmjd1c
